# dipeptide transmembrane transport

Organism: Sus scrofa
Source: Gene Ontology annotations
Aspect: biological process
Evidence codes: IEA electronic annotation

The directed movement of a dipeptide across a membrane by means of some agent such as a transporter or pore. A dipeptide is a combination of two amino acids linked together by a peptide (-CO-NH-) bond.

Genes annotated directly (1):
- MFSD1 (major facilitator superfamily domain containing 1): involved in, IEA

Further genes annotated to more specific terms (3):
SLC15A2, SLC15A3, SLC15A4

Identifier: GO:0035442
Synonyms: dipeptide membrane transport
Parent terms: is a oligopeptide transmembrane transport; is a dipeptide transport
Child terms with annotated genes: dipeptide import across plasma membrane (3)
